Plasma cell, Undefined
Mus musculus, CellMarker 2.0

Cell Ontology: CL:0000786
Papers: Comprehensive Profiling of an Aging Immune System Reveals Clonal GZMK CD8 T Cells as Conserved Hallmark of Inflammaging ++. Immunity 2020 (PMID 33271118)
Tissue: Undefined
Condition: normal

Marker genes (11):
- Irf4 (interferon regulatory factor 4): company (PMID )
- Fcgr2b (Fc receptor, IgG, low affinity IIb): reported as CD32; company (PMID )
- Sdc1 (syndecan 1): reported as CD138; company (PMID )
- Igh-V7183 (immunoglobulin heavy chain (V7183 family)): reported as IgG; company (PMID )
- Prdm1 (PR domain containing 1, with ZNF domain): reported as Blimp1; company (PMID )
- Cd19 (CD19 antigen): company (PMID )
- Cd9 (CD9 antigen): company (PMID )
- Derl3 (Der1-like domain family, member 3): experiment (PMID 33271118)
- Xbp1 (X-box binding protein 1): company (PMID ); experiment (PMID 33271118)
- Fcgr3 (Fc receptor, IgG, low affinity III): reported as CD16; company (PMID )
- Cd81 (CD81 antigen): company (PMID )
